ceramide 1-phosphate transport
Arabidopsis thaliana, Gene Ontology annotations

The directed movement of a ceramide 1-phosphate into, out of or within a cell, or between cells, by means of some agent such as a transporter or pore.

Identifier: GO:1902389
Parent terms: is a phospholipid transport; is a ceramide transport
Aspect: biological process
Evidence codes: IEA electronic annotation

Genes annotated directly: involved in, IEA (5):
ACD11 AT4G39670 GLTP1 GLTP2 GLTP3
